Organism: Drosophila melanogaster
Source: FlyBase phenotype annotations (phenotypic class, or the anatomical structure affected)

Genes whose perturbation gives this phenotype (13):
- betaTub85D (beta-Tubulin at 85D): βTub85D<D> (male) PMID:22553212
- Pfdn2 (Prefoldin 2): Pfdn2<Δ10> (third instar larval stage) PMID:27025979
- capu (cappuccino): capu<EY12344> (oogenesis, oogenesis) PMID:38206959
- mgr (merry-go-round): mgr<G5308> (third instar larval stage) PMID:27025979
- larp (La related protein): larp<S003108> PMID:17951964
- BubR1 (Bub1-related kinase): BubR1<k06109> PMID:19417004
- Marf1 (Meiosis regulator and mRNA stability factor 1): Marf1<KO321> (female) PMID:32243476
- Klp61F (Kinesin-like protein at 61F): Klp61F<07012> (embryonic stage 4) PMID:19800237
- sub (subito): sub<131> (larval stage) PMID:17077127
- Lkb1 (Lkb1 kinase): Lkb1<315> PMID:17507418
- mei-38 (meiotic 38): mei-38<1> PMID:18757915
- bond (james bond): bond<Z6275> PMID:18804373
- baf (barrier to autointegration factor): baf<gfpA13T> (oogenesis, oogenesis) PMID:36842139

Phenotype: spindle microtubule
